Organism: Mus musculus
Source: MSigDB 2026.2.Mm, GO biological process

Members (11):
- Cdk5rap1 (CDK5 regulatory subunit associated protein 1)
- Gtpbp3 (GTP binding protein 3)
- Hsd17b10 (hydroxysteroid (17-beta) dehydrogenase 10)
- Mettl8 (methyltransferase 8, methylcytidine)
- Mto1 (mitochondrial tRNA translation optimization 1)
- Rpusd4 (RNA pseudouridylate synthase domain containing 4)
- Trit1 (tRNA isopentenyltransferase 1)
- Trmt10c (tRNA methyltransferase 10C, mitochondrial RNase P subunit)
- Trmt5 (TRM5 tRNA methyltransferase 5)
- Trmu (tRNA 5-methylaminomethyl-2-thiouridylate methyltransferase)
- Trub2 (TruB pseudouridine (psi) synthase family member 2)

Set: GOBP_MITOCHONDRIAL_TRNA_MODIFICATION
mitochondrial tRNA modification
Exact source: GO:0070900
